growth hormone secretion (GO:0030252)
Danio rerio, FishEnrichr library GO Biological Process GeneRIF Predicted zscore

Set type: genes predicted for the term from their co-expression with genes already linked to it

Genes (44):
- aicda (activation induced cytidine deaminase)
- appb (amyloid beta precursor protein b)
- atp1a1a.5 (ATPase Na+/K+ transporting subunit alpha 1a, tandem duplicate 5)
- casr (calcium sensing receptor)
- ccdc136b (coiled-coil domain containing 136b)
- cebp1 (CCAAT/enhancer binding protein (C/EBP) 1)
- cebpa (CCAAT enhancer binding protein alpha)
- cxcr2 (C-X-C motif chemokine receptor 2)
- egr2b (early growth response 2b)
- elovl5 (ELOVL fatty acid elongase 5)
- fgf23 (fibroblast growth factor 23)
- gal (galanin and GMAP prepropeptide)
- gpr183a (G protein-coupled receptor 183a)
- hbaa1 (hemoglobin, alpha adult 1)
- hnf1ba (HNF1 homeobox Ba)
- ifng1r (interferon gamma related)
- lgr4 (leucine rich repeat containing G protein-coupled receptor 4)
- LOC100149700
- lrp2a (low density lipoprotein receptor-related protein 2a)
- maoa (monoamine oxidase a)
- mavs (mitochondrial antiviral signaling protein)
- mboat4 (membrane bound O-acyltransferase domain containing 4)
- mif (macrophage migration inhibitory factor)
- mmp25b (matrix metallopeptidase 25b)
- mnx1 (motor neuron and pancreas homeobox 1)
- mpx (myeloid-specific peroxidase)
- ndel1b (nudE neurodevelopment protein 1-like 1b)
- nphs1 (NPHS1 adhesion molecule, nephrin)
- pdx1 (pancreatic and duodenal homeobox 1)
- pgr (progesterone receptor)
- pnrc2 (proline-rich nuclear receptor coactivator 2)
- pth4 (parathyroid hormone 4)
- rac2 (Rac family small GTPase 2)
- ren (renin)
- rgs4 (regulator of G protein signaling 4)
- scinlb (scinderin like b)
- sigirr (single immunoglobulin and toll-interleukin 1 receptor (TIR) domain)
- slc12a3 (solute carrier family 12 member 3)
- slc26a6l1 (solute carrier family 26 member 6, like 1)
- slc4a2a (solute carrier family 4 member 2a)
- slc5a12 (solute carrier family 5 member 12)
- spi1b (Spi-1 proto-oncogene b)
- wasb (WASP actin nucleation promoting factor b)
- zbtb33 (zinc finger and BTB domain containing 33)
